Organism: Homo sapiens
Source: miEAA, NPInter mature

microRNAs (46):
- hsa-miR-302c-3p
- hsa-miR-526b-3p
- hsa-miR-548u
- hsa-miR-129-1-3p
- hsa-miR-15b-3p
- hsa-miR-519d-3p
- hsa-miR-759
- hsa-miR-16-2-3p
- hsa-miR-20a-3p
- hsa-miR-493-3p
- hsa-miR-302a-3p
- hsa-miR-649
- hsa-miR-520d-3p
- hsa-miR-152-3p
- hsa-miR-106a-3p
- hsa-miR-20b-3p
- hsa-miR-548n
- hsa-miR-93-3p
- hsa-miR-302e
- hsa-miR-570-3p
- hsa-miR-520a-3p
- hsa-miR-17-3p
- hsa-miR-129-2-3p
- hsa-miR-548d-3p
- hsa-miR-520c-3p
- hsa-miR-520e-3p
- hsa-miR-302d-3p
- hsa-miR-148a-3p
- hsa-miR-155-3p
- hsa-miR-520f-3p
- hsa-miR-23a-3p
- hsa-miR-380-3p
- hsa-miR-372-3p
- hsa-miR-96-3p
- hsa-miR-218-1-3p
- hsa-miR-23b-3p
- hsa-miR-548k
- hsa-miR-302b-3p
- hsa-miR-195-3p
- hsa-miR-520b-3p
- hsa-miR-106b-3p
- hsa-miR-373-3p
- hsa-miR-130a-3p
- hsa-miR-148b-3p
- hsa-miR-548x-3p
- hsa-miR-466

microRNA set: GPR137C
